Small cerebellar cortex
Homo sapiens, Human Phenotype Ontology gene annotations

Reduced size of the cerebellar cortex.

Identifier: HP:0031423
Parent terms: is a Abnormal cerebellar cortex morphology

Genes with this phenotype in their diseases (2):
- ATP6V1B2 (ATPase H+ transporting V1 subunit B2): DOORS syndrome (ORPHA:79500, occasional)
- TBC1D24 (TBC1 domain family member 24): DOORS syndrome (ORPHA:79500, occasional)
